Ductal cell, Lacrimal gland
Homo sapiens, CellMarker 2.0

Cell Ontology: CL:0002079
Papers: Exploring the human lacrimal gland using organoids and single-cell sequencing. Cell stem cell 2021 (PMID 33730555)
Tissue: Lacrimal gland
Condition: normal

Marker genes (2):
- LCN2 (lipocalin 2): experiment (PMID 33730555)
- WFDC2 (WAP four-disulfide core domain 2): experiment (PMID 33730555)
